Organism: Bos taurus
Source: Gene Ontology annotations
Aspect: biological process
Evidence codes: IEA electronic annotation

Genes annotated directly (2):
- CTSS (cathepsin S): involved in, IEA
- YTHDF1 (YTH N6-methyladenosine RNA binding protein F1): involved in, IEA

Further genes annotated to more specific terms (7):
- BOLA-DOA (major histocompatibility complex, class II, DO alpha)
- CD74 (CD74 molecule)
- NOD1 (nucleotide binding oligomerization domain containing 1)
- PYCARD (PYD and CARD domain containing)
- TAPBPL (TAP binding protein like)
- THBS1 (thrombospondin 1)
- WAS (WASP actin nucleation promoting factor)

GO term: regulation of antigen processing and presentation
Any process that modulates the frequency, rate, or extent of antigen processing and presentation.
Identifier: GO:0002577
Parent terms: is a regulation of immune system process
Regulates: regulates antigen processing and presentation
Child terms with annotated genes: negative regulation of antigen processing and presentation (3); positive regulation of antigen processing and presentation (3); regulation of antigen processing and presentation of peptide or polysaccharide antigen via MHC class II (3); regulation of antigen processing and presentation of peptide antigen (3); regulation of dendritic cell antigen processing and presentation (3); regulation of T cell antigen processing and presentation (1)
